RNA stabilization
Mus musculus, miEAA, miRPathDB GO Biological process mature

microRNAs (5):
- mmu-miR-1946b
- mmu-miR-3080-3p
- mmu-miR-3092-3p
- mmu-miR-511-5p
- mmu-miR-532-5p
